microRNA set: regulation of feeding behavior (GO:0060259)
Species: Mus musculus
Database: miEAA, GO Annotations indirect mature

microRNAs (25):
- mmu-let-7b-5p
- mmu-miR-106a-5p
- mmu-miR-106b-5p
- mmu-miR-124-3p
- mmu-miR-125a-5p
- mmu-miR-125b-5p
- mmu-miR-17-5p
- mmu-miR-181a-5p
- mmu-miR-1912-3p
- mmu-miR-19b-3p
- mmu-miR-20a-5p
- mmu-miR-223-3p
- mmu-miR-301b-3p
- mmu-miR-329-3p
- mmu-miR-3572-3p
- mmu-miR-362-3p
- mmu-miR-376b-3p
- mmu-miR-466f-3p
- mmu-miR-466i-3p
- mmu-miR-466m-3p
- mmu-miR-466o-3p
- mmu-miR-467f
- mmu-miR-669f-3p
- mmu-miR-7b-5p
- mmu-miR-93-5p
